# RNA processing (GO:0006396)

Organism: Mus musculus
Source: miEAA, GO Annotations indirect mature

microRNAs (90):
- mmu-miR-3079-5p
- mmu-miR-149-5p
- mmu-miR-291a-3p
- mmu-miR-541-5p
- mmu-miR-302d-3p
- mmu-miR-466i-3p
- mmu-miR-294-3p
- mmu-miR-10b-5p
- mmu-miR-3074-1-3p
- mmu-miR-3473b
- mmu-miR-1195
- mmu-miR-509-5p
- mmu-miR-717
- mmu-miR-3097-3p
- mmu-miR-125a-3p
- mmu-miR-5101
- mmu-miR-883a-5p
- mmu-miR-466q
- mmu-miR-466f-3p
- mmu-miR-546
- mmu-miR-466k
- mmu-miR-10a-5p
- mmu-miR-3473d
- mmu-miR-302b-3p
- mmu-miR-466m-3p
- mmu-miR-3085-3p
- mmu-miR-343
- mmu-miR-124-5p
- mmu-miR-139-5p
- mmu-miR-34b-5p
- mmu-miR-706
- mmu-miR-329-3p
- mmu-miR-292a-5p
- mmu-miR-181a-5p
- mmu-miR-665-3p
- mmu-miR-1946b
- mmu-miR-5125
- mmu-miR-17-5p
- mmu-miR-466l-5p
- mmu-miR-1971
- mmu-miR-129-1-3p
- mmu-miR-150-5p
- mmu-miR-1981-5p
- mmu-miR-204-5p
- mmu-miR-3064-5p
- mmu-miR-466i-5p
- mmu-miR-298-5p
- mmu-miR-574-5p
- mmu-miR-466n-3p
- mmu-miR-375-3p
- mmu-miR-344e-3p
- mmu-miR-129-2-3p
- mmu-miR-759
- mmu-miR-1896
- mmu-miR-883a-3p
- mmu-miR-5127
- mmu-miR-3065-5p
- mmu-miR-5135
- mmu-miR-3110-5p
- mmu-miR-674-5p
- mmu-miR-3473c
- mmu-miR-883b-3p
- mmu-miR-1946a
- mmu-miR-302a-3p
- mmu-miR-1a-3p
- mmu-miR-466d-5p
- mmu-miR-3083-5p
- mmu-miR-211-5p
- mmu-miR-344d-3p
- mmu-miR-340-5p
- mmu-miR-5126
- mmu-miR-290a-5p
- mmu-miR-206-3p
- mmu-miR-3082-5p
- mmu-miR-362-3p
- mmu-miR-362-5p
- mmu-miR-301b-3p
- mmu-miR-804
- mmu-miR-105
- mmu-miR-709
- mmu-miR-339-5p
- mmu-miR-3089-5p
- mmu-miR-466o-3p
- mmu-miR-380-3p
- mmu-miR-30e-5p
- mmu-miR-136-5p
- mmu-miR-410-3p
- mmu-miR-295-3p
- mmu-miR-141-3p
- mmu-miR-1199-5p
